PMC2698322__F3
Homo sapiens, Harmonizome dataset PFOCR Pathway Figure Associations 2023

Complex relationship between PI3-K, mTOR and PKB signalling (Pathway Figure Optical Character Recognition, )

Study: PMC2698322
Link: https://pfocr.wikipathways.org/figures/PMC2698322__F3.html
Set type: pathway

Genes (8):
- MLST8 (MTOR associated protein MLST8)
- MTOR (mechanistic target of rapamycin kinase)
- PDK1 (pyruvate dehydrogenase kinase 1)
- PTEN (phosphatase and tensin homolog)
- RHEB (Ras homolog, mTORC1 binding)
- RICTOR (RPTOR independent companion of MTOR complex 2)
- TSC1 (TSC complex subunit 1)
- TSC2 (TSC complex subunit 2)
